Disease: oropharynx cancer
Species: Caenorhabditis elegans
Database: Alliance of Genome Resources disease annotations
Description: A pharynx cancer that is located in the oropharynx.
Identifier: DOID:8557
Synonyms: cancer of oropharnyx; cancer of the oropharynx; malignant neoplasm of oropharynx; malignant oropharyngeal tumor; malignant tumor of oropharynx; malignant tumour of mesopharynx
Parent terms: is a pharynx cancer; is a Oropharyngeal Neoplasms
Child terms with annotated genes: tonsil cancer (14)
Evidence codes: IEA electronic annotation

Associated genes (1):
- ire-1 (Serine/threonine-protein kinase;non-specific serine/threonine protein kinase): marker via orthology, IEA based on ERN1 (Hsa)

Further genes annotated to more specific terms (14):
aat-1, aat-2, aat-3, atgp-1, atgp-2, atl-1, egl-15, jmjd-3.2, set-16, ubh-1, ubh-2, ubh-3, utx-1, xrn-2
